Transcription factor: SGSM2 (small G protein signaling modulator 2)
Species: Homo sapiens
Database: ChEA3, ARCHS4 co-expression library
Content: the 300 genes whose expression follows the factor's most closely across public RNA-seq samples

Co-expressed genes (300):
MAPK8IP3 KIFC2 ACAP3 SH3GLB2 SBF1 TNK2 CIC MINK1 ATN1 LENG8 NEURL4 ZMIZ2 SYNGAP1 ADGRB2 BTBD2 DGKZ PPP1R9B PPP1R12C SNRNP70 LMTK3 TMEM259 MAP3K10 DLG4 TAOK2 ADGRL1
PIP5K1C ABR CLSTN3 BRSK1 PKD1 MAPK8IP1 PSD GDI1 PKD1P1 CEP170B TOM1L2 CLSTN1 GIT1 MTSS2 PALM ULK1 CHD3 ATXN7L3 ABCA2 DNAJB2 NYAP1 LRRC4B KIF1A SLC25A23 HCN2
ZC3H7B PRRC2B PI4KA STMN3 INTS1 ASPNAT FBXL16 MEGF8 SPTBN2 ANAPC2 B4GALNT4 KCNQ2 DDN NCS1 FBXL19 PACSIN1 MLLT6 TLE5 NCDN CALM3 PITPNM1 PACS2 TNPO2 KLC2 GRIN1
GABBR1 LRP3 ZNF512B TPPP CASKIN1 EVI5L ARFGAP1 PLCG1 CAMTA2 KCNJ4 GIGYF1 DNM1 DUSP8 MIB2 INPPL1 SNPH CDC42BPB MLLT1 TSC2 SPTAN1 PPFIA3 PRR12 KNDC1 MPRIP FBXO41
SRRM2 ZSWIM8 TNRC18 LYNX1 ADGRB1 PLXNB1 NLGN2 REXO1 PLEKHM2 RHPN1 ATP1A3 DNAJC5 NPIPA1 SEPTIN5 NGEF MAN2C1 THRA NRXN2 CPSF1 DVL1 PHYHIP TUBGCP6 SCRIB AKT1 PDZD4
NSMF CTXN1 IQSEC2 ATP13A2 FAM193B PRRC2A CNTNAP1 RAB11FIP3 TBC1D9B MGAT5B B3GAT1 SYMPK TMEM132A CLCN7 MAPK11 FAIM2 SIN3B CLIP2 AGAP2 MAPK8IP2 DAB2IP RAI1 FAM219A ADD1 TAF1C
IQSEC1 CPLX1 ARHGEF25 TTBK1 SYN1 MROH1 ARF3 FAM168A SREBF2 NUMA1 ZDHHC8 MTA1 SCAF1 ZNF358 SCAMP5 STX1B RALGDS NCOR2 DYNLL2 RAP1GAP JPH3 ITPK1 RIMS4 JPH4 PNMA8B
PTPN23 FBRSL1 DCTN1 CBX7 TMEM94 NISCH KMT2B GNB1 LMTK1 CRTC1 PTOV1 CA11 PPP2R2C AGAP3 LTBP3 LGI3 HRH3 PCNX3 CLASRP KCNJ9 FBRS SKI CELSR2 ACIN1 CSNK1G2
ARHGAP39 ABHD17A WDTC1 TMEM151B IQSEC3 DIRAS1 SLC6A17 CAMK2A ARHGEF4 SV2A UNC5A CPLX2 CLIP3 BRSK2 ZBTB4 MAP1A MAP7D1 PIANP DENND4B NPTXR MGRN1 LZTS2 PLXNB2 FAM163B MXD4
PRKAR1B HDAC5 EPB41L1 ARHGEF17 ARHGAP35 SLC25A29 GAS7 BSN ZER1 ZNF865 SYT7 DLGAP3 BAG6 KAT2A GAK APP RUNDC3A RIMS3 PITPNM3 MAPRE3 DGCR2 ENGASE ARHGEF11 BCL2L2 KCNAB2
SLC35E2B RERE NRBP2 HDAC10 PILRB KIF5A KCNH3 GSK3A PNPLA6 CELF3 HPCA SYNGR1 CEND1 PHF24 APLP1 UPF1 SF1 RHOBTB2 MAPT IGSF8 CUL9 RAB6B SLC17A7 DDR1 GRINA
CENPB PPP2R5B HSF4 OGFR PTPA ZBTB47 PTPN5 CADM4 GNAO1 WDR6 CTIF KMT2D STRN4 NDRG4 PACS1 PIEZO1 LINGO1 PFKL CADM3 ARVCF IDS FAM131B KDM5C KIAA0513 APC2
